Organism: Rattus norvegicus
Source: Rat Genome Database disease ontology annotations
Evidence codes: ISO sequence orthology

Genes annotated directly (1):
- Tiam1 (TIAM Rac1 associated GEF 1): ISO from OMIM; ISO from ClinVar PMID:25741868

Disease: neurodevelopmental disorder with language delay and seizures
An autosomal recessive intellectual developmental disorder characterized by early-onset seizures and global developmental delay with intellectual disability and speech delay that has material basis in homozygous or compound heterozygous mutation in the TIAM1 gene on chromosome 21q22.
Identifier: DOID:0070444
Synonyms: NEDLDS; TIAM1-RELATED CONDITION
Parent terms: is a autosomal recessive intellectual developmental disorder; is a epilepsy; is a Language Development Disorders
